Organism: Danio rerio
Source: Gene Ontology annotations
Aspect: biological process
Evidence codes: IMP mutant phenotype

Genes annotated directly (1):
- ddx11 (DEAD/H-box helicase 11): acts upstream of or within, IMP PMID:26089203

Further genes annotated to more specific terms (1):
- nol11 (nucleolar protein 11)

GO term: regulation of transcription of nucleolar large rRNA by RNA polymerase I
Any process that modulates the frequency, rate or extent of transcription of nuclear large rRNA mediated by RNA polymerase I.
Identifier: GO:1901836
Synonyms: regulation of transcription of nuclear large rRNA transcript from RNA polymerase I promoter; regulation of transcription of nuclear rRNA large Pol I transcript
Parent terms: is a regulation of transcription by RNA polymerase I
Regulates: regulates nucleolar large rRNA transcription by RNA polymerase I
Child terms with annotated genes: positive regulation of transcription of nucleolar large rRNA by RNA polymerase I (1)
